# Hda-beta clamp complex

Organism: Escherichia coli K-12
Source: Gene Ontology annotations
Aspect: cellular component
Evidence codes: IPI physical interaction

A protein complex involved in inactivating the function of DnaA and thereby preventing multiple events of replication initiation. In E. coli, this complex is composed of the beta clamp (DnaN) and Hda.

Genes annotated directly (2):
- dnaN (beta sliding clamp): part of, IPI PMID:15150238
- hda (inibitor of reinitiation of DNA replication): part of, IPI PMID:15150238

Identifier: GO:1990085
Synonyms: Hda-DnaN complex; Hda-dpo3b complex
Parent terms: is a replication inhibiting complex
